developmental cell growth
Homo sapiens, Gene Ontology annotations

The growth of a cell, where growth contributes to the progression of the cell over time from one condition to another.

Identifier: GO:0048588
Synonyms: developmental growth of a unicellular organism
Parent terms: is a cell growth; is a developmental growth; part of cell development
Child terms with annotated genes: oocyte growth (3); chondrocyte hypertrophy (3); glial cell growth (1); collateral sprouting (6); cell growth involved in cardiac muscle cell development (9); neuron projection extension (53)
Aspect: biological process
Evidence codes: IDA direct assay

Genes annotated directly (1):
- ARIH2 (ariadne RBR E3 ubiquitin protein ligase 2): involved in, IDA PMID:19340006

Further genes annotated to more specific terms (74):
ADCY10, ALCAM, APP, AUTS2, BDNF, BSG, C9orf72, CDK5, CDKL3, CLSTN3, COBL, CPNE1, CTDSPL2, CTNNB1, CYFIP1, CYFIP2, DCAF13, DCLK1, EDN1, EDN2, EDN3, EDNRA, EFNA5, EIF2AK4, FLRT1,
FLRT3, FOXL2, GATA4, IMPACT, ITGA4, KMT2D, LLPH, MAP1B, MEIS1, MIR195, MIR199A1, MIR23A, MIR24-1, NLGN3, NPPA, NPR2, NRN1, NRN1L, NRP1, NRP2, PDLIM5, POSTN, PPP3CB, PRICKLE1, PRKG1,
RARG, S100B, SEMA3A, SEMA3F, SEMA5A, SEMA5B, SH3GL2, SLC39A12, SLC9A6, SLIT1, SLIT2, SLIT3, SNX32, SORBS2, SOX9, SSNA1, ST8SIA2, TMEM108, TNN, TSC22D4, ULK1, ULK2, USP9X, WASF1
